Tension-Type Headache
Rattus norvegicus, Rat Genome Database disease ontology annotations

A common primary headache disorder, characterized by a dull, non-pulsatile, diffuse, band-like (or vice-like) PAIN of mild to moderate intensity in the HEAD; SCALP; or NECK. The subtypes are classified by frequency and severity of symptoms. There is no clear cause even though it has been associated with MUSCLE CONTRACTION and stress. (International Classification of Headache Disorders, 2nd ed. Cephalalgia 2004: suppl 1)

Identifier: DOID:9008339
Synonyms: Idiopathic Headache; Idiopathic Headaches; Psychogenic Headache; Psychogenic Headaches; Stress Headache; Stress Headaches
Parent terms: is a Primary Headache Disorders
Evidence codes: ISO sequence orthology

Genes annotated directly (2):
- Notch3 (notch receptor 3): ISO from ClinVar PMID:25741868
- Nubpl (NUBP iron-sulfur cluster assembly factor, mitochondrial): ISO from ClinVar PMID:20818383
